Gene set: cellular response to hydrogen peroxide
Species: Homo sapiens
Database: Harmonizome dataset GO Biological Process Annotations 2023
Description: Any process that results in a change in state or activity of a cell (in terms of movement, secretion, enzyme production, gene expression, etc.) as a result of a hydrogen peroxide (H2O2) stimulus. (Gene Ontology, GO_0070301)
Link: http://amigo.geneontology.org/amigo/term/GO_0070301
Set type: biological process
Association: gene-biological process associations from curated gene annotations
Measurement: association by literature curation

Genes (35):
MAP3K5, CAT, TRPA1, RELA, SIRPA, ANXA1, TNFAIP3, RPS3, ECT2, OSER1, NFE2L2, HDAC6, SLC6A2, CLU, PPIF, EDN1, RIPK3, PLEKHA1, PAX2, AQP1, IL6, PRKCD, FXN, MAPK7, RHOB,
SIRT1, FABP1, ANKZF1, CYP1B1, SETX, ABL1, MAPK13, FYN, ZNF580, RIPK1
